# 416 min post first-cleavage Ce

Organism: Caenorhabditis elegans
Source: WormBase development annotations

The time period encompassing the 416th minute post first cleavage at 20 Centigrade with respect to Sulston's lineage tree.

Genes expressed at this stage: WBPaper00040986 (56):
- elt-6 (Transcription factor elt-6)
- tps-2 (Alpha,alpha-trehalose-phosphate synthase;Trehalose-6-phosphate phosphatase C-terminal domain-containing protein)
- saeg-2 (Suppressor of activated egl-4 protein 2)
- fkh-4 (Forkhead box protein fkh-4)
- nhr-49 (NR LBD domain-containing protein;Nuclear hormone receptor family member nhr-49)
- madf-10 (MADF domain-containing protein)
- alr-1 (Homeobox ARX homolog alr-1)
- C50F7.5 (Basic proline-rich protein)
- nhr-69 (Nuclear hormone receptor family member nhr-69)
- nhr-23 (Nuclear hormone receptor family member nhr-23)
- die-1 (C2H2-type domain-containing protein)
- rad-54.L2 (Helicase ARIP4;Helicase ATP-binding domain-containing protein)
- ceh-16 (Homeobox protein engrailed-like ceh-16)
- lin-26 (Transcription factor lin-26)
- ceh-43 (Homeobox domain-containing protein;Homeobox protein ceh-43)
- unc-130 (Forkhead box protein unc-130)
- myrf-2 (Myelin regulatory factor homolog 2, N-terminal)
- dhhc-10 (Palmitoyltransferase)
- nhr-171 (Nuclear receptor domain-containing protein)
- ceh-6 (Homeobox protein ceh-6)
- nhr-25 (Nuclear hormone receptor family member nhr-25)
- mnm-2 (Zinc finger protein mnm-2)
- dsl-1 (Delta-like protein dsl-1)
- pgp-3 (Multidrug resistance protein pgp-3)
- pal-1 (Homeobox protein pal-1)
- ceh-21 (Homeobox protein ceh-21)
- gadr-1 (pseudo)
- glp-1 (glp-1/Notch intracellular domain)
- eor-1 (C2H2-type domain-containing protein;Zinc finger protein)
- nfyb-1 (Nuclear transcription factor Y subunit nfyb-1)
- lin-39 (Homeobox protein lin-39)
- lsy-27 (Zinc finger protein lsy-27)
- moe-3 (CCCH-type zinc finger protein moe-3)
- swsn-7 (ARID domain-containing protein;SWI/SNF chromatin remodeling complex subunit swsn-7)
- egl-5 (Homeobox protein egl-5)
- cep-1 (Transcription factor cep-1)
- cdc-5L (Cell division cycle 5-like protein)
- tbx-8 (T-box transcription factor tbx-8)
- pha-4 (Defective pharyngeal development protein 4)
- sdz-28 (BTB domain-containing protein)
- nhr-68 (NR LBD domain-containing protein;Nuclear hormone receptor family member nhr-68)
- mab-5 (Homeobox protein mab-5)
- elt-1 (GATA-type domain-containing protein;Transcription factor elt-1)
- ama-1 (DNA-directed RNA polymerase II subunit RPB1)
- attf-4 (AT hook-containing protein attf-4)
- R144.3 (C2H2-type domain-containing protein)
- ceh-41 (Homeobox domain-containing protein)
- C25D7.10 (TPT domain-containing protein)
- zip-8 (bZIP transcription factor 8)
- sup-37 (C2H2-type domain-containing protein)
- egl-27 (Egg-laying defective protein 27;GATA-type domain-containing protein)
- rbm-26 (C3H1-type domain-containing protein;RRM domain-containing protein)
- cnd-1 (Neurogenic differentiation factor 1)
- F21D5.9 (C2H2-type domain-containing protein)
- ttx-3 (LIM/homeobox protein ttx-3)
- ges-1 (Gut esterase 1)

Identifier: WBls:0000527
Parent terms: is a occurrent; is a C. elegans life stage occurring during comma embryo; part of comma embryo Ce
